Organism: Homo sapiens
Source: BloodGen3 blood transcription modules
Method: co-expression across 16 blood transcriptome conditions

Genes (22):
ADGRE3 CDC42EP2 ELAPOR1 FCGR3A FCHO2 HAL INKA2 HS.523076 HS.582263 MME MPZL1 PI3 PTGS2 ST6GALNAC2 SUMO1P1 TDP2 TGM3 TIAM2 TLR6 TMEM121B VNN3P WLS

Module: M15.58 Monocytes
Module aggregate: A31
